Set: PMC5259899-13287 2016 455 MOESM2 ESM.xlsx-Down-regulated-Unnamed 3
Species: Homo sapiens
Database: Enrichr library Rummagene signatures
Study: PMC5259899
Set type: gene sets mined from supplementary tables of open-access papers
Resource: https://rummagene.com/

Labelled down (338):
FZD2, PBX3, C2CD4C, PPP2R2B, RAB40AL, JAKMIP3, PLAAT5, LRGUK, KLK13, RAB40A, WNT4, SLC8B1, SFMBT2, CELSR2, DRC10, APOLD1, CX3CL1, ACE2, FILIP1, DCX, NUTM2A, ABLIM2, EPHX3, ATP8A2, THSD7A,
CXCL16, SYNGR3, TDRKH, DBNDD1, SP140L, MIF4GD, VAT1L, ZNF608, ASTN1, SGSM1, PPM1N, RSPH10B, NODAL, CLEC18B, NEDD4L, ARL11, RPH3A, SLC6A11, SHANK1, PGPEP1, SYT9, THY1, SVOP, RHPN2P1, NTRK2,
CARD11, CD109, SLFN11, PDLIM3, PPP1R3B, PHYHIPL, DPYSL3, NR5A1, SULT2B1, PRODH, FRY, SLC15A2, S100A16, EDN2, MEIS3P1, ACOX2, IGSF9B, RFPL4AL1, ENPP4, NPAS3, CRYM, NRCAM, CHRNB2, SLAIN1, SBK1,
TMEM221, NRN1L, WNT2B, ASPNAT, PIK3CD, TTYH2, SPARCL1, PCDHAC2, DACT2, SCHIP1, TRPC4, ARFGEF3, PITPNM3, PKDCC, SP140, SEMA3A, HTR2C, FGD4, CYP1A1, PADI3, DLEU7, AP1S2, LTBP2, RFPL3, ATP6V0A4,
RFPL1, PARP9, NLRP7, NUTM2E, PCDH1, RFPL2, CAV2, SNTG2, SMIM3, GNA14, SPTBN4, CLU, ACTN3, GULP1, ERBB2, IRF5, IGSF5, STC2, CD164L2, CD24, TMSB4X, RNF144B, PID1, SYNJ2, BST2,
RND1, EPHA3, SLFN13, VGLL3, NTNG2, FAM47E-STBD1, ZMYND10, MTMR7, IKZF3, AP1S3, CYP46A1, SLC66A3, DRC4, CHADL, FAM167A, CALB2, NUP210, CLGN, PDGFRL, CBX7, FRMD3, DPP6, POU3F2, MYOM3, MT2A,
NCCRP1, ARHGEF28, TRERF1, SLC29A1, CXXC4, ATP6V1G2, ADGRG2, NUTM2G, CHGB, PGAM2, PARD6A, PACSIN1, B3GAT2, MPV17L, NUTM2D, MEIS3, NUTM2F, FAM131C, MMP24, FAM47E, MEIS3P2, NTN5, HRK, IRF2BPL, ACTG2,
TLR4, PLCH2, SLCO4A1, USH2A, GPM6B, GABRR1, GPR160, PLAAT3, AIFM2, HDAC9, PLK5, SMPDL3B, JADE1, AMZ1, LRP2, RFPL4A, CAVIN1, CAVIN3, KLHL10, LMO3, NUTM2B, UCN2, PYGM, MYH11, C1QTNF9,
SNTB1, SLC43A2, NMRK2, ENTPD2, PCLO, SEL1L3, NRG2, TUBB4A, FAT4, PIP5KL1, DGKB, TAP1, CLEC18C, C1QTNF9B, RHPN2, FLT1, LPL, RILP, SLITRK3, PKN1, ACACB, CHST9, GNG11, SSC5D, KLHL32,
SPEF1, CNGA1, LAMA4, PLCL2, SST, MGAT5B, MRAP2, SPI1, FOXO1, OPCML, ENKUR, AIFM3, CD36, CYRIA, APOL6, BMAL1, KCNF1, CLEC18A, RAB40B, RDH12, LGI4, ANKK1, KCNQ1, ITPR3, CNTN1,
COX6B2, ADM, CDC42EP3, CELSR1, TRIM2, ZNF219, AGBL3, SLC52A3, GPR19, EBF1, POU2F2, PNCK, IGFBP5, MT1X, ADAMTS16, PRR5L, SYT2, RARRES2, ADAM21, EHD2, GASK1A, CCDC181, SFRP1, MAGI2, TEK,
MB21D2, C1QL2, SEMA3E, CLDN1, SPATA6L, SLC8A2, RAB36, TSLIG3C, CDH8, SGMS2, GLS2, NLRP2, MMP17, FAM13C, SERPINE1, B3GNT7, PKD1L2, GALNT12, LHX4, MAPK10, SPTSSB, MDGA2, RSPH10B2, KLHL4, GLI2,
BICDL1, PLS3, PNPLA5, NOS2, CRHR2, FRZB, PTN, NFIB, B3GALT5, PTPRJ, CEND1, CDH5, PDGFA, ISG20, GLI1, HCN4, FMNL1, UNC80, NAP1L3, IQGAP2, TMEM35A, OTX1, PLEKHA6, CYP2S1, SCG5,
KCNA3, SFRP5, KCNJ11, PABIR3, IGSF1, ARHGEF6, ASCL1, HTR1D, ARTN, TCF7L1, ABCA3, MYO10, FHAD1
